Organism: Mus musculus
Source: miEAA, GO Annotations indirect mature

microRNAs (2):
mmu-miR-324-3p, mmu-miR-541-5p

microRNA set: septin cytoskeleton (GO:0032156)
